Cell type: Epithelial cell, Kidney, Renal Clear Cell Carcinoma
Species: Homo sapiens
Database: CellMarker 2.0
Cell Ontology: CL:0000066
Papers: MBOAT7-driven phosphatidylinositol remodeling promotes the progression of clear cell renal carcinoma. Molecular metabolism 2020 (PMID 32180553)
Tissue: Kidney
Condition: Renal Clear Cell Carcinoma

Marker genes (4):
- ACTA2 (actin alpha 2, smooth muscle): experiment (PMID 32180553)
- CDH4 (cadherin 4): experiment (PMID 32180553)
- SNAI1 (snail family transcriptional repressor 1): reported as SNAIL; experiment (PMID 32180553)
- ZEB1 (zinc finger E-box binding homeobox 1): experiment (PMID 32180553)
